Organism: Homo sapiens
Source: Rat Genome Database disease ontology annotations
Evidence codes: EXP inferred from experiment; IAGP association of genotype and phenotype

Genes annotated directly (1):
- UGT1A1 (UDP glucuronosyltransferase family 1 member A1): EXP from CTD; IAGP from ClinVar; IAGP from OMIM

Disease: Crigler Najjar Syndrome, Type 2
Identifier: DOID:9001862
Synonyms: Crigler-Najjar Syndrome, Type II; HBLRCN2; HYPERBILIRUBINEMIA, CRIGLER-NAJJAR TYPE II
Parent terms: is a Crigler-Najjar syndrome
